DNAJC3
Homo sapiens, Harmonizome dataset Pathway Commons Protein-Protein Interactions

DnaJ (Hsp40) homolog, subfamily C, member 3. This gene encodes a protein with multiple tetratricopeptide repeat (TPR) motifs as well as the highly conserved J domain found in DNAJ chaperone family members. It is a member of the tetratricopeptide repeat family of proteins and acts as an inhibitor of the interferon-induced, dsRNA-activated protein kinase (PKR). [provided by RefSeq, Jul 2010] (NCBI Entrez Gene Database, 5611)

Link: http://www.ncbi.nlm.nih.gov/gene/5611
Set type: interacting protein
Association: protein-protein associations from low-throughput or high-throughput protein-protein interaction data
Measurement: association by data aggregation

Genes (56):
- EIF2AK2 (eukaryotic translation initiation factor 2 alpha kinase 2)
- SDF2 (stromal cell derived factor 2)
- TOR1AIP2 (torsin 1A interacting protein 2)
- ITGB2 (integrin subunit beta 2)
- DDX6 (DEAD-box helicase 6)
- SEH1L (SEH1 like nucleoporin)
- G3BP1 (G3BP stress granule assembly factor 1)
- TAB2 (TGF-beta activated kinase 1 (MAP3K7) binding protein 2)
- CALU (calumenin)
- THAP12 (THAP domain containing 12)
- RCN2 (reticulocalbin 2)
- TMEM43 (transmembrane protein 43)
- MCRIP2 (MAPK regulated corepressor interacting protein 2)
- LSM12 (LSM12 homolog)
- ITGA4 (integrin subunit alpha 4)
- CASC3 (CASC3 exon junction complex subunit)
- EFEMP1 (EGF-like fibulin extracellular matrix protein 1)
- HSPA13 (heat shock protein family A (Hsp70) member 13)
- H3C2 (H3 clustered histone 2)
- LDLR (low density lipoprotein receptor)
- EIF2AK3 (eukaryotic translation initiation factor 2 alpha kinase 3)
- HSPA4 (heat shock protein family A (Hsp70) member 4)
- TOR1A (torsin family 1 member A)
- CHAF1B (chromatin assembly factor 1 subunit B)
- SDF4 (stromal cell derived factor 4)
- EVL (Enah/Vasp-like)
- HSPA6 (heat shock protein family A (Hsp70) member 6)
- HLA-A (major histocompatibility complex, class I, A)
- FAM133B (family with sequence similarity 133 member B)
- HSPA1B (heat shock protein family A (Hsp70) member 1B)
- CALR (calreticulin)
- TIRAP (TIR domain containing adaptor protein)
- RNF126 (ring finger protein 126)
- DNAJB11 (DnaJ heat shock protein family (Hsp40) member B11)
- TAF1 (TATA-box binding protein associated factor 1)
- EDEM3 (ER degradation enhancing alpha-mannosidase like protein 3)
- HSPH1 (heat shock protein family H (Hsp110) member 1)
- PDIA5 (protein disulfide isomerase family A member 5)
- SEC61A1 (SEC61 translocon subunit alpha 1)
- HYOU1 (hypoxia up-regulated 1)
- MAGT1 (magnesium transporter 1)
- G3BP2 (G3BP stress granule assembly factor 2)
- CLGN (calmegin)
- NRF1 (nuclear respiratory factor 1)
- UBC (ubiquitin C)
- DNAJB1 (DnaJ heat shock protein family (Hsp40) member B1)
- HSPA8 (heat shock protein family A (Hsp70) member 8)
- ERP44 (endoplasmic reticulum protein 44)
- SERPINH1 (serpin family H member 1)
- COLGALT1 (collagen beta(1-O)galactosyltransferase 1)
- TXNDC5 (thioredoxin domain containing 5)
- HSPA7 (heat shock protein family A (Hsp70) member 7 (pseudogene))
- MOGS (mannosyl-oligosaccharide glucosidase)
- SDF2L1 (stromal cell derived factor 2 like 1)
- SUMF2 (sulfatase modifying factor 2)
- HSP90B1 (heat shock protein 90 beta family member 1)
